growth in exponential phase: delayed (b-AP15)
Saccharomyces cerevisiae S288C, Saccharomyces Genome Database phenotype annotations

Parent terms: is a growth in exponential phase: delayed

Genes whose perturbation gives this phenotype (1):
- RPT3 (proteasome regulatory particle base subunit RPT3): overexpression, classical genetics, treatment with deubiquitinase inhibitor b-AP15 delayed growth after RPT3 overexpression PMID:42666081
